Organism: Homo sapiens
Source: miEAA, NPInter mature

microRNAs (8):
- hsa-miR-380-3p
- hsa-miR-200b-3p
- hsa-miR-101-3p
- hsa-miR-302f
- hsa-miR-563
- hsa-miR-944
- hsa-miR-3145-3p
- hsa-miR-146a-3p

microRNA set: CALML4
